Pathway: aromatic L-amino acid decarboxylase deficiency pathway
Species: Homo sapiens
Database: Rat Genome Database Pathway Ontology annotations
Description: An autosomal recessive condition resulting from alterations in neurotransmitter metabolism and due to defects in the AADC gene.
Identifier: PW:0002324
Synonyms: aromatic amino acid decarboxylase deficiency pathway
Parent terms: is a inborn error of amino acid metabolism pathway
Evidence codes: EXP inferred from experiment

Genes annotated directly: EXP from SMPDB (4):
DBH, DDC, PNMT, TH
